SERPINA11 (Homo sapiens): relations recorded in curated interaction databases

SERPINA11 interacts with PRNP (BioGRID) [PMID 36543142]; RPL6 (IntAct/BioGRID) [PMID 30021884].